Organism: Homo sapiens
Source: miEAA, NPInter mature

microRNAs (1):
hsa-miR-92a-1-5p

microRNA set: ADAMTS-5
